GO term: cellular response to methylglyoxal
Species: Saccharomyces cerevisiae S288C
Database: Gene Ontology annotations
Description: Any process that results in a change in state or activity of a cell (in terms of movement, secretion, enzyme production, gene expression, etc.) as a result of a methylglyoxal stimulus. Methylglyoxal is a 2-oxoaldehyde derived from propanal.
Identifier: GO:0097238
Parent terms: is a response to methylglyoxal; is a cellular response to aldehyde; is a cellular response to ketone
Child terms with annotated genes: cellular detoxification of methylglyoxal (7)
Aspect: biological process
Evidence codes: IMP mutant phenotype

Genes annotated directly (1):
- MSN1 (Msn1p): involved in, IMP PMID:15773992

Further genes annotated to more specific terms (7):
GLO4, HSP31, HSP33, GLO2, HSP32, SNO4, GLO1
